SP1 (Sp1 transcription factor)
Homo sapiens, ChEA3 tissue library, breast

Content: genes co-expressed with the factor in samples of this tissue

Co-expressed genes (300):
SCAF8, ARID2, NSD1, ATG2B, AP1G1, CHD6, ZC3H11A, SP3, GRHL2, HECTD1, ZMYND11, EIF4B, ZFP62, MED13, PTBP3, DICER1, HELZ, RABGAP1, KDM3B, CBX5, PPP6R3, SPOPL, MYO5C, ZBED6, RALGAPA1,
ZNF12, RNF169, ZMYM2, TOP2B, TBC1D5, SIN3A, DDX6, CHD8, ALMS1, MON2, ZBTB41, ELK4, KDM5B, VEZF1, CAND1, CCDC117, MAP4K3, DIDO1, DMXL1, HAPSTR1, UBE4A, ASH1L, FEM1B, LATS1, RBM12B,
BCLAF1, BIRC6, MAP3K1, HIPK1, DMXL2, SF3B1, ZNF217, ZNF510, MIER3, GAPVD1, MTMR4, CPSF6, ZNF24, ARHGAP35, STRBP, PPM1H, CCNT1, RBAK, PKP4, ATXN7, SLC39A9, ATXN1L, ZDHHC20, NCOA3, SETDB1,
WDFY3, CPNE3, PPP1R15B, DNAJC13, MRTFB, MED13L, SIX4, ARPP19, STAM2, SPIN1, MAP3K2, ARFGEF2, BICRAL, HERC1, CCDC6, LRBA, STAG1, CEP350, GTF2I, KLHL11, ZNF148, SLC38A1, PIK3R4, ZNF680, PHC3,
COG3, GSK3B, GFRA1, ERBB3, WASL, MGA, PLEKHF2, SPICE1, HEATR5B, NRIP1, PDS5A, SLC9A2, ANKRD18EP, ARFGEF3, USP34, FOXA1, ERCC6L2, HEATR6, LRRC37A16P, NBN, TLK2, ARNT, PATJ, PRR14L, XPO4,
DHX40, DIP2B, SUDS3, USP7, PHF3, PPM1A, APPBP2, KMT5B, AFTPH, TOPBP1, TRIM37, CIPC, INTS2, ZNF138, WAPL, GPD1L, GOLGA1, TJP1, ZBTB6, USP32, USF3, DUSP16, VPS13D, UBR3, ATMIN,
ZNF507, TBK1, HACD3, FAM120AOS, NEBL, PUM2, ZNF398, TRPS1, ZNF33A, LARP4B, UBR5, ERI2, BRIP1, DOCK1, RPS6KB1, TSPYL1, PDIK1L, RBM27, ZNF664, FNIP1, ASB7, NF1, MIB1, ZBTB10, DYRK1A,
ECPAS, CEP192, CLTC, ANGEL1, ZNF572, ZBTB26, SCAF11, DYRK2, CREBZF, TRAPPC10, MATR3, ADAR, EMP2, BAG5, ATAD2B, RANBP2, SETX, DDX17, SYNJ2BP, LRATD2, ATP8B1, ATP9A, CREB1, PANK3, ZNF518A,
USP3, NET1, AKAP11, GPR160, NR2C2, GOLPH3L, ZFP1, ZNF460, EPS15, SENP1, TRPM7, UBFD1, BRWD1, NSUN7, CMTR2, DPP8, KLHL12, CLOCK, CDC50B, PDS5B, DENND11, B3GALNT1, POGZ, ZNF322, GNA13,
ACVR1B, ZNF254, MBTPS1, MBOAT1, PPM1D, UBXN2B, ERBB4, ACAP2, DLG3, CSDE1, SLC44A1, CRNKL1, ARHGAP12, SLC25A36, DENND4C, PRKAR1A, EPB41L5, TMCC1, ATXN7L3B, MCM9, CCNT2, VPS45, SGPL1, CDYL2, CNOT1,
FAM168A, ANKRD61, ZFX, CDKN1B, PSMD10P1, ATR, TDRD5, SNX27, PAPOLA, CTPS2, NUCKS1, OXR1, ZFP90, FUBP1, SF3B3, NRAS, MREG, ARFGEF1, ZNF252P, SPG11, OCLN, ZNF641, ANKIB1, UBN2, LMBR1,
KDM6A, ALG10, ESRP1, SLC2A3P4, SMARCD2, MARCHF7, TRRAP, TMED8, ZBTB37, STRN, TSPYL4, DDX42, SMG1, FAM199X, STX17, RP5-1049G16.4, MYEF2, ZNF84, SEL1L, ZNF736, DIP2C, AQR, RAB3D, FBXO34, HMGN1
